# Cell line expression cluster 57: Stomach & Colon cancer - Digestion

Organism: Homo sapiens
Source: Human Protein Atlas

Genes (414):
VSIG2, SIAE, PRSS3, AQP2, DNAJC15, R3HDML, STYXL2, PCK1, ENSG00000288796, TRPM4, ARSD, TST, AGR2, CDC42EP5, C3orf85, ISX, BNIP5, NOSTRIN, NR1I2, KLC4, TMEM141, LYZL4, SLC5A1, RXFP4, CKMT1B,
SLC22A11, GRIN2D, SUCLG2, TMEM150B, TC2N, SLC28A2, KALRN, GLYCTK, PAQR8, GSKIP, TLDC2, CDC42EP4, ERN2, QNG1, GUCA2A, LGALS4, KLK1, TFF2, GPR15LG, SPMIP10, IQCN, TRIM54, ADGRG7, GUCY2C, KCNQ1,
CDH17, PLLP, PCSK9, PPARA, MLEC, TSPAN8, MLXIPL, TM4SF20, FAM221A, PRR15, ANKMY2, BMP10, FFAR4, FRK, LMTK1, CAB39L, SLC46A3, AQP5, RNF186, LRATD1, DSG4, GAL3ST2, C1QTNF8, DENND4C, SMIM22,
SLC23A3, LRRC66, IL17D, CYP2D6, TMC4, TMEM52, CKMT2, RBM47, REG3A, PPBP, ENSG00000257767, ARSH, PLA2G10, SEMG1, PRSS41, EHF, GPA33, TPMT, WFDC9, C8G, APOBEC1, MGAT4B, BTNL3, SLC39A5, SLC26A6,
CHP2, HSD11B2, GPR160, MUC2, PPP1R1B, DUSP18, SLC44A4, DNAI7, WDR11, FSIP1, BANF2, OTC, SERINC5, NOXA1, MEP1A, PGC, SH3BGRL2, DHRS4L2, MYORG, CKMT1A, ZC3H11D, PLA2G2A, SATB2, SULT1C2, KRT37,
BDH1, TCP11, PDHX, KRT38, SLC35C1, HDHD3, EFNA4, ADAP1, GK5, LRRC75A, RNF170, ITPR3, SLC6A4, TMT1B, NOXO1, FA2H, BTNL8, ERLN, CEACAM18, SEC16B, AIFM3, CYP51A1, RSPH1, POF1B, CYP4F2,
LGALS9C, CYP2S1, EFNA3, AGR3, OMP, CYP2C9, FUT2, ANKRD40CL, FCAMR, SLCO1B3-SLCO1B7, DECR2, RNF128, OR7C1, SLC67A1, CIST1, GCNT3, SELENBP1, DPEP1, TTC38, CLDN15, DMRTB1, LHFPL7, CASP5, ALDH2, EVX1,
SPINK14, LRIG1, CYP4F12, HEPH, VDR, BCAT1, RNF43, CDX2, MANSC1, GPHB5, ABHD17C, PLA2G4F, CYP2W1, ERICH4, VILL, CRYL1, IL33, KRT20, RAB40B, RASEF, LRRC19, GSTT4, MISP, NPSR1, ETHE1,
ODAM, SLC12A2, DEFA6, CLCN1, LEFTY1, CCL24, IGHV3OR15-7, ALDH1B1, LGR4, ZDHHC11B, SLC11A2, GPR35, LY6G6D, SLC26A3, CD300LD, MYO1A, SPINK4, MUC6, PLS1, GALNT4, NRARP, ACSL5, SLC6A7, LRRC36, CLDN3,
CDC42EP1, NR1H3, PHGR1, SULT1C3, PHETA1, ONECUT3, SULT2B1, FABP2, CAPN12, SPINK7, GIPC2, LGALS3, CPXCR1, IYD, ACADS, FHIP1B, KIZ, CATSPERZ, ERV3-1, CYP2J2, ASL, C9orf152, KRAS, CHDH, SLCO1B3,
SLC18B1, BCL2L15, RETSAT, PMFBP1, POU5F1B, NDRG2, REG1B, FUT6, NXPE1, GRIN2B, FUT3, MUC17, CDX1, ATP10B, CYP4A11, MUC3A, CAPN5, SYBU, TSC22D1, TMEM168, S100A5, CFTR, CTSE, ETS2, SLCO1C1,
EPB41L2, PCCA, URAD, SLC6A20, MUC13, TMEM54, MUC5AC, GJC2, NPNT, AHR, BCL2L14, PIP5K1B, CEACAM7, NR3C2, DGAT2, TMEM253, C5orf52, MT4, RNF113B, MYO15B, ST6GALNAC1, CLRN3, HNF4A, CYP3A5, NOX1,
LOC128092249, PNLIPRP2, NAT2, ENGASE, SMIM31, B3GNT8, GGT6, CHST5, SLC9A3, TMEM213, CDHR5, STX3, ASS1, ZNF774, TRABD2A, NHERF4, DAPK2, ACY1, CD46, CYSTM1, EPHB3, PRXL2B, HOXA13, DIO3, MOGAT2,
TTLL6, C17orf78, TMEM238L, MYO5B, TTPA, TTC39B, CD2AP, CES2, ADRA2A, TSPAN3, OLFM4, CNNM4, HNF4G, REG4, FAM3D, SGK2, TESC, SEMG2, MOGAT3, SLC52A3, SLC13A2, HMGCS2, PRDM16, PPP1R14D, NAT8B,
WNT11, DQX1, RIPK3, LMNTD2, SLC1A1, MUC12, TM4SF4, CCL15, PRICKLE4, CYP2C19, NKX6-3, SLC1A2, EPB41L4B, CRIPTO, ALPG, PIGR, AOC1, EPHX2, CA13, REC114, NIPAL2, TPRN, DUOXA2, CYP2B6, SLC5A2,
NPC1L1, CREB3L1, TRIM15, KDM4F, TRAK1, FABP1, FBXL6, VIL1, CLCN2, GPSM2, APIP, GRTP1, ALDOB, PDE4C, EPHB4, EPCAM, MUC20, ASCL2, GLOD5, ATP1B1, SHROOM1, USH1C, ANO9, CYP2C18, LRP4,
MGAM2, DMBT1, WASHC3, IL22RA1, AMN, AQP8, MYBPC1, CASP6, PRAP1, EPS8L3, TRAF5, CEMIP2, DNAH6, TLN2
